Organism: Homo sapiens
Source: GeneSigDB
Tissue: Bladder
Study organism: Human
Platform: affy_U133Plus2
Source paper: PMID 17952126, SuppTable21

Genes (646):
RBL2, SMCO4, HILPDA, EPHA2, IQCC, MEAK7, LOXL2, MEIS2, PYCARD, DFFB, JRK, BIRC5, HOXA10, TCTA, CENPS, SH2D4A, ANKFY1, EFEMP2, GTF3C2, FBXL18, MBTPS2, THYN1, C7orf25, MTMR1, CLTB,
UGGT2, MRPL40, PWP2, RRM2, SEPHS1, SZRD1, SMARCD2, SLC43A3, ERLIN1, PSRC1, LRP8, UQCR10, ANTXR1, ZMYM3, MPZL2, TACSTD2, MLLT11, CDCA3, NID1, TYW2, SMURF2, DNAAF2, PLXNA2, MRPS17, B3GNT1,
ANTKMT, CCNE1, HCFC1R1, LMNB2, POLM, NHP2, PSME3, SDC2, TUSC2, EXTL2, WWC1, LIPT1, EEF2KMT, TTLL12, AK1, TLR4, GPR3, C1orf216, DDX11, TRIM34, CREBZF, MLXIP, MYL9, FBXO9, FIRRM,
LCMT2, HHEX, FERMT1, ICAM1, DOLK, SRSF8, NEK2, TRMT2B, CORO1A, TLE4, XPA, PKP4, ADAT1, ORC1, PIMREG, ALDH1B1, ROR1, ZFHX4, HMBS, MAT2A, PDGFB, IMP3, RRAGA, AP2A2, TEX261,
NREP, GCHFR, PCSK6, E2F1, GALNT10, F8A3, CCN2, TGFB2, CXXC1, LCP1, BIN3, DHRS1, AL021546.1, COG8, IVD, HLA-DPA1, FBXO5, MKI67, HELLS, PNN, ATP6V0E2, TGM2, CBR3, ZHX3, ZNRD2,
RHOBTB3, AGPAT1, INHBB, DPM2, MRPL24, COA1, PUDP, RPS6KB2, TRAM2, PXMP4, FAM86B1, SLC25A11, BARD1, ZDHHC3, PLCXD1, ID3, SLFN12, ST3GAL4, RAD54B, RNASET2, ZDHHC4, TTPAL, TMSB15B, TSPAN4, MED22,
CDKN3, ZBED8, BOLA2, HDDC2, PDLIM5, BLCAP, PRIM1, ACOT13, TASP1, PPARD, TBC1D2B, B3GAT3, NME3, CSTF2T, ABHD14A, EN1, ZNF285, FN1, ARF3, SKP2, NTHL1, COL4A1, CCNA2, TIMM8A, LAPTM5,
GLIPR1, MDH2, EHD3, CDK1, FUCA1, SRSF7, SIX1, THAP10, TMX1, IL13RA1, KCTD14, TSEN2, IRS1, AC012379.1, GBP1, TPM4, NUBPL, PIGO, ATR, ERLIN2, EXOG, DHRS11, CTDSPL, NDUFB7, TGFBR2,
ETFB, EEF1AKMT3, DUT, ALG8, ENDOD1, ELOA, STX8, FOCAD, LYPD1, BDNF, THAP11, ZBTB25, NASP, FUT4, ADAM12, VCAN, TMX4, TCTN3, MRPL57, ZBTB14, TNNI3K, EML4, ANAPC15, COL4A2, DOK1,
BCS1L, ACP6, C9orf40, TOP2A, LOXL1, WNT5A, MPC1, HMOX2, LMNB1, RSAD1, BAG5, LAGE3, PITX1, DPM3, TOR3A, HES1, CCDC85B, BCL2A1, DENND2B, CNN2, PSMB10, SNU13, BLOC1S1, NR2F1, EMC9,
HEXIM1, KIF20A, MGST2, FBN1, RGS4, VOPP1, MALL, RMDN3, ELOVL6, EIF2B1, NAA40, UCP2, TMEM223, ENDOG, ISOC1, TM7SF2, SNRNP25, PSME3IP1, RAB38, ADAM10, HK2, MDFIC, PEX12, UBTF, UBXN8,
EBAG9, NMB, SYNPO, APOL1, PCYOX1L, TIMM10, RGS7, CRIM1, BCL2L1, PLGRKT, PIP4K2B, KANK1, SOX9, ANP32A, ATRN, FAM8A1, MAPK14, CD302, CLN5, BCL2, JPT2, FGFBP1, AC010531.1, WDR76, ADO,
CTSC, KIAA1549L, BCL7C, CDCA4, BRCC3, COPS7B, LANCL1, TNFAIP1, USP13, NCOR2, TMCO6, FZD1, SPC25, SEPTIN7, GALNT14, AURKB, SPARC, AURKA, PPM1F, NAAA, KLHL27, MLPH, RABIF, PLK2, NAV3,
GPAA1, ISOC2, TUBB, MRPS34, EHMT2, NEDD4L, MPPE1, DEAF1, APEX2, TMEM160, WDR77, CALD1, ANAPC13, CHST2, SLC16A7, MCM3, KIFC1, MIR671, TRIAP1, PGRMC1, WDCP, GINS4, PRSS23, GEMIN6, DEPTOR,
MREG, RRS1, CSTF1, TMEM80, HYAL2, GEMIN4, ZBTB18, LEF1, DERA, DBI, PAQR4, PGAP2, BOLA1, JADE1, TGFBI, CCDC28B, GSTT2, AMD1, SRGN, PTDSS1, PAGR1, AC004381.6, MANSC1, DHODH, KIF15,
PPOX, KANK2, IFIT5, HOXA1, CCNF, CCDC15, SMTN, POGLUT2, DPY19L1, RNFT2, TBL1X, NMU, MCCC2, APBA2, POLA2, TSPAN1, HEMK2, COA4, STX10, SSX2IP, POLR1G, METTL18, ATP2A2, MRPS11, FJX1,
PIGN, CDK5, GLRX5, CDC42EP3, CKLF-CMTM1, NME7, CCL2, PGRMC2, AL139022.1, RAB27A, MCAT, INTS9, TBC1D2, RANBP6, ZNF365, FABP4, EFHD2, MTARC2, BRIP1, GABBR2, POLR2L, ENC1, IGF2BP3, RBM8A, PMS1,
M6PR, ID1, FHOD1, USB1, CFLAR, TXN2, UBR7, MSRB2, CDKN2C, EBP, TMEM177, ACSL5, YLPM1, DNA2, ZNF93, CARD10, SETMAR, ALDH5A1, MCM10, GMPR2, EFEMP1, Z82188.1, UTP3, ISG15, ALG6,
ICMT, UBQLN2, EXO1, LSM2, NDUFS6, SCAND1, FKTN, BTD, AP3M2, CADM1, SURF2, DARS2, FANCF, CYP24A1, JAG1, TIMM8B, MAP3K5, CENPI, TMEM14A, GINS2, TNS3, GM2A, ARL5A, SERPINE1, PTCD2,
PTPRN2, TGIF2, VCL, HJURP, CBY1, DET1, SLC25A12, SUB1, PYCR3, WTAP, TUG1, MRPS14, EDN1, INAVA, MPHOSPH9, CCND3, OSBPL3, PRR16, HOPX, RP1-170O19.21, AMOTL2, NRGN, CDC7, ERG28, LIPA,
EXOSC4, THTPA, NDUFAF7, PRMT7, TM7SF3, ZNF174, B4GALT6, AC104698.1, WDR5B, DTYMK, PEX11B, NLK, DCTPP1, ICAM3, SLC26A2, POLR2I, GALNT6, TTLL4, POLR3K, CTPS1, CAV2, LYSET, TREX1, CYB5A, PHTF1,
PPP2R2D, IVNS1ABP, PIGK, DHFR, DGCR6L, DAG1, C11orf71, CCN1, AK2, NUAK2, POP5, RP13-672B3.2, PLCL2, BDH2, ZNF239, PLAU, HOXB7, DLEU1, FARSA, VANGL1, DCAF8, CD40, POGLUT1, C6orf120, PDSS1,
TMEM109, PTPN18, CMC4, IGFBP5, CTNNBIP1, GGCX, PON2, EML3, TARDBP, RTL10, COX16, NUDT1, SPIN2A, PAN2, ERMP1, ADAMTS3, SRF, THBS1, MECP2, PCDHGC5, RAD51C, ZNF22, SLC25A20, SAC3D1, ASTE1,
GJA9, H2AX, PCDH7, PARD6A, NGF, SPTSSA, AGBL5, ARSJ, CCND1, USP18, EFCAB13, HADH, FEM1B, CLN6, RFC3, NLRP3, OSTF1, SLC37A4, PPIC, PGP, BDH1, BSCL2, ATXN10, CISD1, DNPH1,
NEIL3, ARHGDIB, GPR176, WDR7, RIDA, SAXO6, METTL13, MRPL34, ARAP2, ZNF512B, POLE2, PPP1R3C, ATP5MC1, PIGC, FOXD1, PIGF, SLC38A6, NDUFA3, SYNJ2BP, PARP2, INTS5, TAGLN, NDUFA7, ENSA, UROS,
PNPLA4, FANCL, TRIM14, NF2, SHMT1, NNMT, CLDN11, SLC39A8, SLC5A6, PSMB9, DBF4, NUDT6, BUB1, ELP5, SDHAF3, AL162407.1, FOXL2, AP1S1, FANCA, ADRB2, HNF1B

Signature: Bladder_Buytaert08_651genes
Supplementary Table 2. PDT-induced down-regulated genes  Significantly (p<0.05) down-regulated genes in PDT-treated versus control T24 cells are presented according to biological process and ranked by fold change (FC) expressed as log2ratio. Only genes with a log2ratio > |1| were included in the analysis
